microRNA set: CDC7
Species: Homo sapiens
Database: miEAA, miRTarBase mature

microRNAs (11):
hsa-miR-30a-5p, hsa-miR-29a-3p, hsa-miR-30d-5p, hsa-miR-30e-5p, hsa-miR-101-3p, hsa-miR-30c-5p, hsa-miR-30b-5p, hsa-miR-215-5p, hsa-miR-615-3p, hsa-miR-192-5p, hsa-let-7a-5p
